Signature: Leukemia_Yagi03_36genes
Species: Homo sapiens
Database: GeneSigDB
Description: Table 2.Thirty-five genes (36 probe sets) associated with prognosis of pediatric AML Shown are the 35 genes (36 probe sets) with P   .01 according to the t test and with median expression values greater than 200 in the PP or GP patients.
Tissue: Leukemia
Study organism: Human
Platform: affy_HG-U95Av2
Source paper: PMID 12738660, Table21

Genes (35):
- CD68 (CD68 molecule)
- KAT2A (lysine acetyltransferase 2A)
- PTP4A2 (protein tyrosine phosphatase 4A2)
- ATP6V0B (ATPase H+ transporting V0 subunit b)
- PGD (phosphogluconate dehydrogenase)
- BST1 (bone marrow stromal cell antigen 1)
- GABARAP (GABA type A receptor-associated protein)
- VAT1 (vesicle amine transport 1)
- HNRNPD (heterogeneous nuclear ribonucleoprotein D)
- CLIP2 (CAP-Gly domain containing linker protein 2)
- TKT (transketolase)
- POLR2H (RNA polymerase II, I and III subunit H)
- ZYX (zyxin)
- TIAL1 (TIA1 cytotoxic granule associated RNA binding protein like 1)
- LBR (lamin B receptor)
- OGT (O-linked N-acetylglucosamine (GlcNAc) transferase)
- NPC2 (NPC intracellular cholesterol transporter 2)
- HOMER3 (homer scaffold protein 3)
- NFKBIA (NFKB inhibitor alpha)
- APLP2 (amyloid beta precursor like protein 2)
- ECE2 (endothelin converting enzyme 2)
- CDK6 (cyclin dependent kinase 6)
- TYMP (thymidine phosphorylase)
- TSPO (translocator protein)
- RAB32 (RAB32, member RAS oncogene family)
- AZU1 (azurocidin 1)
- HSPE1 (heat shock protein family E (Hsp10) member 1)
- LUZP1 (leucine zipper protein 1)
- GRIK5 (glutamate ionotropic receptor kainate type subunit 5)
- VDAC1 (voltage dependent anion channel 1)
- ENSA (endosulfine alpha)
- TUG1 (taurine up-regulated 1)
- XPO1 (exportin 1)
- CD14 (CD14 molecule)
- NME1-NME2 (NME1-NME2 readthrough)
